muscle cell of A1-7 dorsal acute muscle 2
Drosophila melanogaster, Alliance of Genome Resources curated wild-type expression

Any muscle cell (FBbt:00005074) that is part of some A1-7 dorsal acute muscle 2 (FBbt:00058422).

Identifier: FBbt:00000592
Synonyms: A1-7 DA2 cell; A1-7 dio2 cell; A1-7 DIOM 2 cell; muscle cell of A1-7 dorsal internal oblique 2
Parent terms: is a A1-7 dorsal acute muscle cell; is a muscle cell of dorsal acute muscle 2; part of A1-7 dorsal acute muscle 2
Child terms with annotated genes: muscle cell of abdominal 2 dorsal acute muscle 2 (3); muscle cell of abdominal 7 dorsal acute muscle 2 (3)

Genes expressed here (2):
- Ip6k (Inositol hexakisphosphate kinase): (third instar larval stage, in situ reporter)
- caps (capricious): (embryonic stage, RNA in situ) PMID:9641918

Further genes annotated to more specific terms (3):
- NetB (Netrin-B)
- mtSSB (mitochondrial single stranded DNA-binding protein)
- NetA (Netrin-A)
